Organism: Homo sapiens
Source: Enrichr library Azimuth 2023
Set type: marker genes of a cell type
Resource: https://azimuth.hubmapconsortium.org/

Genes (9):
TMEM132D, VIP, EGFEM1P, CHRNA2, PPP1R1C, TAC3, FRAS1, SLIT2, SLC22A3

Set: Motor Cortex-cross-species cluster-Vip+ GABAergic Neuron 3
